microRNA set: regulation of endoplasmic reticulum stress-induced eIF2 alpha phosphorylation (GO:0060734)
Species: Mus musculus
Database: miEAA, GO Annotations indirect mature

microRNAs (3):
- mmu-miR-124-3p
- mmu-let-7b-5p
- mmu-miR-217-5p
